# EBF3 (EBF transcription factor 3)

Organism: Homo sapiens
Source: ChEA3 tissue library, brain
Content: genes co-expressed with the factor in samples of this tissue

Co-expressed genes (300):
TUBB3, TUBB2B, SKOR2, GPC2, LHX1, XKR7, INA, DPYSL3, CRMP1, NNAT, PCBP4, AFAP1, DBN1, PLPPR3, MAB21L1, CELSR3, EBF1, SBK1, RGMB, ROBO3, MAP6, CACNA1H, NHLH2, NREP, SCRT2,
DPYSL5, GMIP, IGFBPL1, KIF21B, EFNA2, GFRA1, SMPD3, MAB21L2, GPRIN3, CELF3, NSG1, GRIN2D, APC2, GNG2, EIF4G2, NKX1-1, DCHS1, DISP3, SKOR1, MICAL1, IGLON5, PAX2, IGSF3, NEUROD4, PTPRS,
MAPK8, ARHGAP33, NTRK1, MAGED4B, STMN2, NCAM1, RBFOX2, TRIM67, FSCN1, PKIA, ZMIZ1, INSM1, CD24, DCC, NXPH4, SEMA6C, CARMIL3, C1QL4, ZFTA, TUBB, ELAVL2, EEF2, MATCAP1, GDAP1L1, PBX3,
PHOX2B, DPYSL4, ONECUT2, PLXNA1, KDM6B, PLXNA3, NKAIN1, MAGED4, CACNG4, BASP1, CHRNA3, EVX1, FNBP1L, NHLH1, MYT1, SHOX2, ROBO1, EPB41, L1CAM, DRD2, LHX5, LDB1, TMEM132A, VAT1, ANO8,
ADAMTS7, GPR142, CDH24, AFDN, THSD7A, FNDC5, ADAMTS10, CHST8, B4GALNT4, CHRNA4, CRACD, TLCD3B, P2RX3, MMP15, DLL3, PHF21B, BAG6, KLHL35, VANGL2, PKDCC, ELAVL3, CAMSAP3, MARCKSL1, MAFA, EVL,
ATAT1, EVX2, RAI1, BHLHE23, NSG2, SLC35E2B, ACTG1, TRAF4, PRRT4, HCN4, CEP170, PRRC2B, CYP26B1, HTR3A, NGFR, GOLGA2P7, GPRIN1, CHD4, ASIC1, FBN3, GREB1L, YWHAQ, TTYH3, TUBB2A, CYTH2,
SEMA3F, POU4F3, CHD3, UBA1, TMSB10, NOVA2, GPSM1, DNAJB5, WDR82, MAST2, GPR173, POU4F1, THSD7B, PPP1R18, TRIM28, EBF2, GRAMD1A, AL034550.1, AUTS2, PBX1, ACLY, CSNK1E, PODXL2, UNCX, NEUROG1,
FBXL19, SSBP3, TRO, SLC25A29, MIB1, ST8SIA2, CRABP1, SOX14, CACNA2D2, TNPO1, ZSWIM4, AGRN, DUSP4, RCOR2, ELAVL4, TBC1D16, MEGF6, KDM1A, STRN4, CNTFR, LMBR1L, POU4F2, CNTN2, TMEFF1, ADGRG1,
FOXB2, CAMSAP1, DNER, PTGER3, RPRM, CTD-2575K13.6, LRRC55, TUBA1A, KIDINS220, MLLT11, FAM171A2, AKT1, CBFA2T3, USP22, LHX9, NEO1, HOXB3, DDX17, MN1, MEX3B, DOT1L, REEP1, GSK3B, ZNF697, TP53I11,
GRM2, FADS2, GPR45, CBFA2T2, CHRNA1, MEIS3, GPR153, SHC2, SMARCA4, CARM1, KIF26A, ATCAY, SLC17A6, PANK3, MAZ, KCNH2, C14orf132, SRRM4, BAHCC1, MANEAL, XPR1, HCN3, ISLR2, VASH2, SEPTIN3,
SLC6A5, SREBF2, GPRIN2, TAGLN3, RP11-432M8.11, GAP43, STMN4, MVB12B, GTF2I, H1-0, TFAP2A, WASH5P, MARCHF4, FASN, FIGNL2, GDPD5, NEFM, UTS2R, ARL5B, SNN, RTN2, LBH, CCDC78, PRRC2A, TET3,
CITED2, ZBTB12, JPT1, RNF44, TSPAN13, HNRNPL, ABCA7, RP11-321E2.10, ZSWIM5, EPHB2, LMX1B, ACVR2B, SIM1, TMEM35A, DDX39B, NCKAP5L, PARP6, PCDHB2, PLD3, RUSC1, KIRREL2, DCX, NMS, ANKS1A, KLHL1
